# ICD10:O7

Organism: Homo sapiens
Source: DISEASES (Jensen lab), knowledge channel; confidence from 1 to 5

Genes annotated directly: confidence 5, MedlinePlus (18):
ADAMTS13 F10 F11 F13A1 F13B F7 FGA FGB FGG GP6 ITGA2B ITGB3 KAT6B MYH9 NBEAL2 SERPINC1 STIM1 VWF

Genes annotated directly: confidence 4, UniProtKB-KW (4):
- F9 (coagulation factor IX)
- PLG (plasminogen)
- THBD (thrombomodulin)
- HRG (histidine rich glycoprotein)

Genes annotated directly: confidence 5, MedlinePlus | confidence 4, UniProtKB-KW (7):
F2, F5, GP1BA, GP1BB, GP9, PROC, PROS1
